Disease: hereditary spastic paraplegia 70
Species: Drosophila melanogaster
Database: Alliance of Genome Resources disease annotations
Description: A hereditary spastic paraplegia characterized by infantile onset of motor delay and difficulties walking due to spasticity of the lower limbs that has material basis in compound heterozygous mutation in the MARS1 gene on chromosome 12q13.3.
Identifier: DOID:0070454
Synonyms: autosomal recessive spastic paraplegia 70; SPG70
Parent terms: is a autosomal recessive disease; is a hereditary spastic paraplegia
Evidence codes: IEA electronic annotation

Associated genes (1):
- MetRS (Methionyl-tRNA synthetase): implicated via orthology, IEA based on MARS1 (Hsa)
